Organism: Homo sapiens
Source: DSigDB
Evidence: ChEMBL activity

Targets (1):
- CYP3A4 (cytochrome P450 family 3 subfamily A member 4): Potency 1995.3 nM

Compound: podophyllotoxin
